translation initiation factor activity
Homo sapiens, Harmonizome dataset GO Molecular Function Annotations 2015

Functions in the initiation of ribosome-mediated translation of mRNA into a polypeptide. (Gene Ontology, GO_0003743)

Link: http://amigo.geneontology.org/amigo/term/GO:0003743
Set type: molecular function

Genes (51):
- EIF3C (eukaryotic translation initiation factor 3 subunit C)
- EIF3L (eukaryotic translation initiation factor 3 subunit L)
- EIF4G3 (eukaryotic translation initiation factor 4 gamma 3)
- EIF4E3 (eukaryotic translation initiation factor 4E family member 3)
- DHX29 (DExH-box helicase 29)
- EIF4G2 (eukaryotic translation initiation factor 4 gamma 2)
- EIF1 (eukaryotic translation initiation factor 1)
- EIF3I (eukaryotic translation initiation factor 3 subunit I)
- EIF4H (eukaryotic translation initiation factor 4H)
- EIF3H (eukaryotic translation initiation factor 3 subunit H)
- EIF3G (eukaryotic translation initiation factor 3 subunit G)
- EIF2S3 (eukaryotic translation initiation factor 2 subunit gamma)
- EIF2B1 (eukaryotic translation initiation factor 2B subunit alpha)
- EIF6 (eukaryotic translation initiation factor 6)
- EIF1AY (eukaryotic translation initiation factor 1A Y-linked)
- EIF3B (eukaryotic translation initiation factor 3 subunit B)
- EIF5 (eukaryotic translation initiation factor 5)
- TRMT6 (tRNA methyltransferase 6 non-catalytic subunit)
- EIF4A1 (eukaryotic translation initiation factor 4A1)
- AGO2 (argonaute RISC catalytic component 2)
- EIF2S2 (eukaryotic translation initiation factor 2 subunit beta)
- MCTS1 (MCTS1 re-initiation and release factor)
- EIF1B (eukaryotic translation initiation factor 1B)
- EIF4E (eukaryotic translation initiation factor 4E)
- EIF3D (eukaryotic translation initiation factor 3 subunit D)
- EIF2B3 (eukaryotic translation initiation factor 2B subunit gamma)
- EIF4B (eukaryotic translation initiation factor 4B)
- EIF2B2 (eukaryotic translation initiation factor 2B subunit beta)
- EIF3A (eukaryotic translation initiation factor 3 subunit A)
- DENR (density regulated re-initiation and release factor)
- EIF3CL (eukaryotic translation initiation factor 3 subunit C like)
- MTIF3 (mitochondrial translational initiation factor 3)
- EIF4A2 (eukaryotic translation initiation factor 4A2)
- EIF5B (eukaryotic translation initiation factor 5B)
- EIF2D (eukaryotic translation initiation factor 2D)
- EIF2S1 (eukaryotic translation initiation factor 2 subunit alpha)
- EIF4E2 (eukaryotic translation initiation factor 4E family member 2)
- EIF1AD (eukaryotic translation initiation factor 1A domain containing)
- EIF3K (eukaryotic translation initiation factor 3 subunit K)
- EIF2B4 (eukaryotic translation initiation factor 2B subunit delta)
- COPS5 (COP9 signalosome subunit 5)
- EIF3E (eukaryotic translation initiation factor 3 subunit E)
- EIF4E1B (eukaryotic translation initiation factor 4E family member 1B)
- MTIF2 (mitochondrial translational initiation factor 2)
- EIF3J (eukaryotic translation initiation factor 3 subunit J)
- EIF1AX (eukaryotic translation initiation factor 1A X-linked)
- EIF3F (eukaryotic translation initiation factor 3 subunit F)
- EIF4G1 (eukaryotic translation initiation factor 4 gamma 1)
- EIF2A (eukaryotic translation initiation factor 2A)
- EIF2B5 (eukaryotic translation initiation factor 2B subunit epsilon)
- EIF3M (eukaryotic translation initiation factor 3 subunit M)
